Vulvar Neoplasms
Homo sapiens, Harmonizome dataset HuGE Navigator Gene-Phenotype Associations

Set type: phenotype
Association: gene-phenotype associations by automated GWAS curation
Measurement: genetic association by text-mining

Genes (36):
- HRAS (HRas proto-oncogene, GTPase)
- CD83 (CD83 molecule)
- IL10RB (interleukin 10 receptor subunit beta)
- TNF (tumor necrosis factor)
- IL1RN (interleukin 1 receptor antagonist)
- TP53 (tumor protein p53)
- MYC (MYC proto-oncogene, bHLH transcription factor)
- CTNNB1 (catenin beta 1)
- LTA (lymphotoxin alpha)
- PTEN (phosphatase and tensin homolog)
- FGFR3 (fibroblast growth factor receptor 3)
- EGFR (epidermal growth factor receptor)
- IL12RB1 (interleukin 12 receptor subunit beta 1)
- IL10 (interleukin 10)
- IL12RB2 (interleukin 12 receptor subunit beta 2)
- IL1B (interleukin 1 beta)
- HLA-DQB1 (major histocompatibility complex, class II, DQ beta 1)
- PPP2R1A (protein phosphatase 2 scaffold subunit Aalpha)
- NOS3 (nitric oxide synthase 3)
- IL2 (interleukin 2)
- IL6 (interleukin 6)
- IL12A (interleukin 12A)
- PIK3CA (phosphatidylinositol-4,5-bisphosphate 3-kinase catalytic subunit alpha)
- CCND1 (cyclin D1)
- FGFR2 (fibroblast growth factor receptor 2)
- IL1A (interleukin 1 alpha)
- FBXW7 (F-box and WD repeat domain containing 7)
- BRAF (B-Raf proto-oncogene, serine/threonine kinase)
- ERBB2 (erb-b2 receptor tyrosine kinase 2)
- CDKN2A (cyclin dependent kinase inhibitor 2A)
- NRAS (NRAS proto-oncogene, GTPase)
- IL12B (interleukin 12B)
- IL10RA (interleukin 10 receptor subunit alpha)
- FOXL2 (forkhead box L2)
- KRAS (KRas proto-oncogene, GTPase)
- HLA-DRB1 (major histocompatibility complex, class II, DR beta 1)
